Phenotype: vertebral compression
Species: Mus musculus
Database: Mouse Genome Informatics, Mammalian Phenotype annotations of single-gene genotypes
Description: appearance of vertebrae that are flattened laterally along the whole length such that they appear pressed together and take up less rostrocaudal space
Identifier: MP:0004626
Parent terms: is a abnormal vertebrae shape

Genes whose perturbation gives this phenotype (5):
- Scs: Scs/Scs; Scs/+
- Pax1 (paired box 1): Pax1<un-ex>/Pax1<un-ex> PMID:19378260
- Fgfr3 (fibroblast growth factor receptor 3): Fgfr3<tm1Llm>/Fgfr3<+> PMID:23200862
- Nkx3-2 (NK3 homeobox 2): Nkx3-2<tm1Bobh>/Nkx3-2<tm1Bobh> PMID:10449756
- Dll3 (delta like canonical Notch ligand 3): Dll3<pu-J>/Dll3<pu-J>
